Compound: Droxinostat
Species: Homo sapiens
Database: DSigDB
Evidence: PubChem bioassay activity

Targets (8):
- RELA (RELA proto-oncogene, NF-kB subunit)
- NFKB1 (nuclear factor kappa B subunit 1)
- DCLRE1C (DNA cross-link repair 1C): IC50_Artemis_Mean 1.59 uM
- NR2F2 (nuclear receptor subfamily 2 group F member 2)
- IDH1 (isocitrate dehydrogenase (NADP(+)) 1): Potency 20.5962 uM
- TDP1 (tyrosyl-DNA phosphodiesterase 1): Potency 8.1995 uM; Potency 8.9125 uM; Potency 12.5893 uM; Potency 18.3564 uM
- GFER (growth factor, augmenter of liver regeneration)
- HDAC3 (histone deacetylase 3)
